Phenotype: female organism
Species: Danio rerio
Database: ZFIN single-gene phenotypes, by affected structure or process
Description: Gonochoristic organism that can produce female gametes.
Identifier: ZFA:0000303
Parent terms: is a whole organism
Child terms with annotated genes: ovary (102)
Aspect: zebrafish anatomy

Genes whose perturbation gives this phenotype (134):
- adad1 (adenosine deaminase domain containing 1 (testis-specific)): (absence of anatomical entity) adad1<t30103/t30103> ZDB-PUB-230810-53; (absence of anatomical entity) adad1<sa14397/sa14397> ZDB-PUB-230810-53; (absence of anatomical entity) adad1<sa14397/+>; adad1<t30103/+> ZDB-PUB-230810-53
- adamts9 (ADAM metallopeptidase with thrombospondin type 1 motif, 9): (decreased amount) adamts9<ecu9/ecu9> (TU) ZDB-PUB-190406-18; (female fertility) adamts9<ecu9/ecu9> (TU) ZDB-PUB-190406-18; (decreased amount) adamts9<ecu8/ecu8> (TU) ZDB-PUB-190406-18; 1 more
- ahr2 (aryl hydrocarbon receptor 2): (cranial vault decreased width) ahr2<uab147/uab147> (AB) ZDB-PUB-190326-12; (decreased fecundity) ahr2<osu1/osu1> (SPF 5-D) ZDB-PUB-180302-7
- ambra1a (autophagy and beclin 1 regulator 1a): (mating decreased process quality) ambra1a<ia35/ia35> ZDB-PUB-230429-46
- ambra1b (autophagy and beclin 1 regulator 1b): (mating decreased process quality) ambra1b<ia36/ia36> ZDB-PUB-230429-46
- amh (anti-Mullerian hormone): (pleuroperitoneal cavity increased size) amh<b1375/b1375> (AB) ZDB-PUB-190811-4; (decreased fertility) amh<b1375/b1375> (AB) ZDB-PUB-190811-4; (female sterile) amh<umo17/umo17> ZDB-PUB-200804-6; 5 more
- ar (androgen receptor): (increased amount) ar<ihb1225/ihb1225> (AB) ZDB-PUB-180601-5; (increased weight) ar<ihb1225/ihb1225> (AB) ZDB-PUB-180601-5; (has fewer parts of type oocyte) ar<ihb1225/ihb1225> (AB) ZDB-PUB-180601-5; 11 more
- atm (ATM serine/threonine kinase): (absence of anatomical entity) atm<zf3863/zf3863> (TU) ZDB-PUB-220226-4
- atp7b (ATPase copper transporting beta): (copper cation increased amount) atp7b<zf3391/zf3391> (TU) ZDB-PUB-200526-5; (decreased thickness) atp7b<zf3391/zf3391> (TU) ZDB-PUB-200526-5; (swimming decreased linear velocity) atp7b<zf3391/zf3391> (TU) ZDB-PUB-200526-5; 2 more
- b9d2 (B9 domain containing 2): (female sterile) b9d2<uab17/uab17> (AB) ZDB-PUB-221220-6
- blm (BLM RecQ like helicase): (absent) blm<kh53/kh53> ZDB-PUB-210815-5; (absent) blm<elu10/elu10> (AB) ZDB-PUB-220420-2
- bmerb1 (bMERB domain containing 1): (fertilization decreased rate) bmerb1<fdu302/+> (TU) ZDB-PUB-200519-4; (fertilization decreased rate) bmerb1<fdu302/fdu302> (TU) ZDB-PUB-200519-4
- bmp15 (bone morphogenetic protein 15): (has extra parts of type spermatogonium) bmp15<uc31/uc31>; uc02Tg ZDB-PUB-160920-3; (has extra parts of type sperm) bmp15<uc31/uc31>; uc02Tg ZDB-PUB-160920-3; (male gamete generation increased occurrence) bmp15<uc31/uc31>; uc02Tg ZDB-PUB-160920-3; 2 more
- bmpr1bb (bone morphogenetic protein receptor type 1Bb): (female sterile) bmpr1bb<sw40/sw40> ZDB-PUB-110727-1
- bncr (bouncer): (female fertility) bncr<vbc1/vbc1> (AB/TL) ZDB-PUB-180908-2
- brca2 (BRCA2 DNA repair associated): (absent) brca2<kh52/kh52> ZDB-PUB-210815-5; (absent) brca2<hg45/hg45> ZDB-PUB-181213-8; (absent) brca2<kh51/kh51> ZDB-PUB-210815-5; 1 more
- brip1 (BRCA1 interacting DNA helicase 1): (decreased amount) brip1<hg57/hg57> ZDB-PUB-181213-8; (absent) brip1<hg56/hg56> ZDB-PUB-181213-8
- cavin4b (caveolae associated protein 4b): (decreased mass) cavin4b<s983/s983> ZDB-PUB-160614-5; (decreased length) cavin4b<s983/s983> ZDB-PUB-160614-5
- cep290 (centrosomal protein 290): (female sterile) cep290<uab18/uab18> (AB) ZDB-PUB-221220-6
- cfap298 (cilia and flagella associated protein 298): (skeletal system development decreased process quality) cfap298<tm304/tm304> ZDB-PUB-221202-6
- cox7a2l (cytochrome c oxidase subunit 7A2 like): (decreased length) cox7a2l<brn2/brn2> ZDB-PUB-200606-11; (fat cell increased size) cox7a2l<brn1/brn1> ZDB-PUB-200606-11; (decreased weight) cox7a2l<brn1/brn1> ZDB-PUB-200606-11; 5 more
- ctns (cystinosin, lysosomal cystine transporter): (egg deposition decreased process quality) ctns<sa14661/sa14661> (AB) ZDB-PUB-210911-11; (female semi-fertile) ctns<sa14661/sa14661> (AB) ZDB-PUB-210911-11
- cyp11c1 (cytochrome P450, family 11, subfamily C, polypeptide 1): (cortisol decreased amount) cyp11c1<ihb284/ihb284> (AB) ZDB-PUB-200403-205
- cyp17a1 (cytochrome P450 family 17 subfamily A member 1): (absent) cyp17a1<ihb144/ihb144> (AB) ZDB-PUB-180913-14
- cyp17a2 (cytochrome P450, family 17, subfamily A, polypeptide 2): (17,20-dihydroxypregn-4-en-3-one increased amount) cyp17a2<zf3680/zf3680> (AB) ZDB-PUB-220624-2; (cortisol decreased amount) cyp17a2<zf3680/zf3680> (AB) ZDB-PUB-220624-2; (ovulation absent process) cyp17a2<zf3680/zf3680> (AB) ZDB-PUB-220624-2; 4 more
- cyp19a1a (cytochrome P450 family 19 subfamily A member 1a): (absent) cyp19a1a<umo5/umo5> (AB) ZDB-PUB-161124-15; (absent) cyp19a1a<umo6/umo6> (AB) ZDB-PUB-161124-15; (absent) cyp19a1a<umo7/umo7> (AB) ZDB-PUB-161124-15; 4 more
- cyp2r1 (cytochrome P450 family 2 subfamily R member 1): (lipid increased amount) cyp2r1<ihb153/ihb153> ZDB-PUB-170518-1
- dazl (deleted in azoospermia like): (absence of anatomical entity) dazl<ae57/+>; dazl<mu12/+> ZDB-PUB-210317-5
- ddx4 (DEAD-box helicase 4): (absent) ddx4<sa6158/sa6158> ZDB-PUB-140927-6
- ddx5 (DEAD-box helicase 5): (female sterile) ddx5<uy210/uy210> ZDB-PUB-200904-3
- dhfr (dihydrofolate reductase): (decreased female fertility) dhfr<zf3812/zf3812> (TU) ZDB-PUB-220104-18
- dio2 (iodothyronine deiodinase 2): (liver increased amount) dio2<lv1/lv1> ZDB-PUB-190301-9
- dmrt1 (doublesex and mab-3 related transcription factor 1): (increased amount) dmrt1<zm00173004Tg/zm00173004Tg> ZDB-PUB-161215-23; (increased amount) dmrt1<t32242/t32242> ZDB-PUB-161215-23; (increased amount) dmrt1<uc67/uc67> (AB) ZDB-PUB-161215-23; 5 more
- dnd1 (DND microRNA-mediated repression inhibitor 1): (absent) WT + MO1-dnd1 ZDB-PUB-081022-39; (decreased ratio male organism) WT + MO1-dnd1 ZDB-PUB-180207-19
- duox (dual oxidase): (female sterile) duox<sa9892/sa9892> ZDB-PUB-190201-2
- e2f5 (E2F transcription factor 5): (absent) e2f5<ouc2021/ouc2021> ZDB-PUB-200403-138; (absent) e2f5<ouc2020/ouc2020> ZDB-PUB-200403-138; (absent) e2f5<ouc2019/ouc2019> ZDB-PUB-200403-138
- egf (epidermal growth factor): (decreased fecundity) egf<umo20/umo20> (AB) ZDB-PUB-220204-3
- egfra (epidermal growth factor receptor a (erythroblastic leukemia viral (v-erb-b) oncogene homolog, avian)): (spermatogenesis increased occurrence) egfra<umo21/umo21> (AB) ZDB-PUB-220204-3; (testis present) egfra<umo21/umo21> (AB) ZDB-PUB-220204-3; (urogenital papilla absent) egfra<umo21/umo21> (AB) ZDB-PUB-220204-3; 2 more
- elovl4b (ELOVL fatty acid elongase 4b): (lipid composition) elovl4b<z210/z210> (AB) ZDB-PUB-240212-4
- ercc4 (ERCC excision repair 4, endonuclease catalytic subunit): (decreased amount) ercc4<hg68/hg68> ZDB-PUB-181213-8; (decreased amount) ercc4<hg69/hg69> ZDB-PUB-181213-8
- esr1 (estrogen receptor 1): (sterile) esr1<zf2164/zf2164> ZDB-PUB-181016-10; (decreased amount) esr1<umo10/umo10> ZDB-PUB-170412-2; (decreased fertility) esr1<zf2164/zf2164> ZDB-PUB-181016-10; 5 more
- esr2a (estrogen receptor 2a): (decreased amount) esr2a<umo11/umo11> ZDB-PUB-170412-2
- esr2b (estrogen receptor 2b): (decreased amount) esr2b<umo13/umo13> ZDB-PUB-200201-4; (decreased amount) esr2b<umo13/umo13> ZDB-PUB-170412-2
- fads2 (fatty acid desaturase 2): (decreased fertility) AB + CRISPR3-fads2 ZDB-PUB-220424-13
- fanca (FA complementation group A): (decreased amount) fanca<hg40/hg40> ZDB-PUB-181213-8; (decreased amount) fanca<hg41/hg41> ZDB-PUB-181213-8
- fancb (FA complementation group B): (decreased amount) fancb<hg42/hg42> ZDB-PUB-181213-8
- fancc (FA complementation group C): (absent) fancc<hg43/hg43> ZDB-PUB-181213-8
- fancd2 (FA complementation group D2): (absent) fancd2<hg47/hg47> ZDB-PUB-181213-8
- fance (FA complementation group E): (absent) fance<hg48/hg48> ZDB-PUB-181213-8
- fancf (FA complementation group F): (absent) fancf<hg50/hg50> ZDB-PUB-181213-8
- fancg (FA complementation group G): (absent) fancg<hg53/hg53> ZDB-PUB-181213-8
- fanci (FA complementation group I): (absent) fanci<hg54/hg54> ZDB-PUB-181213-8
- fancl (FA complementation group L): (absent) fancl<hg59/hg59> ZDB-PUB-181213-8
- fancm (FA complementation group M): (absent) fancm<hg61/hg61> ZDB-PUB-181213-8; (decreased amount) fancm<hg60/hg60> ZDB-PUB-181213-8
- fdx1b (ferredoxin 1b): (increased weight) fdx1b<uob205/uob205> ZDB-PUB-190724-7
- fgf24 (fibroblast growth factor 24): (absent) fgf24<t22030/t22030> ZDB-PUB-170906-1; (absent) fgf24<uc47/uc47> (AB) ZDB-PUB-170906-1
- fgfr1a (fibroblast growth factor receptor 1a): (aggressive behavior increased duration) fgfr1a<t2227/t2227> ZDB-PUB-111013-15
- figla (folliculogenesis specific bHLH transcription factor): (absent) figla<umo14/umo14> (AB) ZDB-PUB-180906-10
- foxn3 (forkhead box N3): (liver decreased amount) foxn3<z111/+> (WIK) ZDB-PUB-180713-10; (liver increased amount) foxn3<z111/+> (WIK) ZDB-PUB-180713-10
- foxp3a (forkhead box P3a): (decreased weight) foxp3a<ihb419/ihb419> (AB) ZDB-PUB-201215-4; (decreased length) foxp3a<ihb419/ihb419> (AB) ZDB-PUB-201215-4
- fshb (follicle stimulating hormone subunit beta): (female semi-sterile) fshb<zf686/zf686> ZDB-PUB-151010-1; (decreased fertility) fshb<zf686/zf686> ZDB-PUB-151010-1
- fshr (follicle stimulating hormone receptor): (decreased amount) fshr<umo3/umo3> ZDB-PUB-150521-1; (sterile) fshr<zf687/zf687> ZDB-PUB-151010-1; (female sterile) fshr<umo3/umo3> ZDB-PUB-150521-1
- galt (galactose-1-phosphate uridylyltransferase): (decreased female fertility) galt<zf2028/zf2028> ZDB-PUB-170916-4; (decreased female fertility) galt<zf2029/zf2029> ZDB-PUB-170916-4
- gdf9 (growth differentiation factor 9): (decreased female fertility) gdf9<umo18/umo18> ZDB-PUB-221216-26; (decreased amount) WT + MO1-gdf9 ZDB-PUB-170217-5
- gh1 (growth hormone 1): (decreased size) gh1<umo9/umo9> (AB) ZDB-PUB-190123-5
- gnrh2 (gonadotropin releasing hormone 2): (brain increased amount) gnrh2<zf3139/zf3139> ZDB-PUB-190406-19; (brain decreased amount) gnrh2<zf3139/zf3139> ZDB-PUB-190406-19; (increased weight) gnrh2<zf3139/zf3139> ZDB-PUB-190406-19; 1 more
- gnrh3 (gonadotropin-releasing hormone 3): (fertilization decreased rate) gnrh3<ihb605/ihb605> ZDB-PUB-191124-5
- gper1 (G protein-coupled estrogen receptor 1): (estrogen decreased amount) gper1<uab102/uab102> ZDB-PUB-171025-2; (decreased female fertility) gper1<ecu18/ecu18> (AB) ZDB-PUB-210402-2
- gsdf (gonadal somatic cell derived factor): (decreased fertility) gsdf<b1281/b1281> ZDB-PUB-170901-4; (decreased fertility) gsdf<b1279/b1279> ZDB-PUB-170901-4; (brain decreased amount) gsdf<b1279/b1279> ZDB-PUB-170901-4; 3 more
- hdac4 (histone deacetylase 4): (viability) hdac4<aik2/aik2> (AB) ZDB-PUB-190116-6; (absent) hdac4<aik2/aik2> (AB) ZDB-PUB-190116-6
- hsd11b2 (hydroxysteroid 11-beta dehydrogenase 2): (decreased female fertility) hsd11b2<ia33/ia33> (TU) ZDB-PUB-211129-59
- igf1 (insulin like growth factor 1): (liver increased amount) igf1<zf3739/zf3739> ZDB-PUB-220816-1; (liver decreased amount) igf1<zf3739/zf3739> ZDB-PUB-220816-1; (decreased weight) igf1<zf3739/zf3739> ZDB-PUB-220816-1; 1 more
- igf3 (insulin-like growth factor 3): (absence of anatomical entity) igf3<zf3496/zf3496> (AB) ZDB-PUB-201208-32
- inha (inhibin subunit alpha): (hypophysis increased amount) inha<umo19/umo19> (AB) ZDB-PUB-201015-9; (female sterile) inha<umo19/umo19> (AB) ZDB-PUB-201015-9; (decreased female fertility) inha<umo19/umo19> ZDB-PUB-221216-26
- kdm2aa (lysine demethylase 2A a): (decreased amount) kdm2aa<sa9360/sa9360> ZDB-PUB-170815-1; (oocyte viability) kdm2aa<sa9360/sa9360> ZDB-PUB-170815-1; (decreased amount) kdm2aa<sa898/sa898> ZDB-PUB-170815-1
- kl (klotho): (eye protruding) kl<sa18644/sa18644> ZDB-PUB-210728-16
- lepb (leptin b): (adipose tissue increased amount) lepb<ibl54/ibl54> (AB/TL) ZDB-PUB-230415-52
- lepr (leptin receptor): (decreased weight) lepr<vu624/vu624> ZDB-PUB-210716-17; (decreased fertility) lepr<sa12953/sa12953> ZDB-PUB-220210-10; (egg-laying behavior decreased occurrence) lepr<sa12953/sa12953> ZDB-PUB-220210-10; 2 more
- lhb (luteinizing hormone subunit beta): (female sterile) lhb<zf592/zf592> ZDB-PUB-140923-17
- lhcgr (luteinizing hormone/choriogonadotropin receptor): (decreased fertility) lhcgr<umo4/umo4> ZDB-PUB-191006-2
- lhx4 (LIM homeobox 4): (female sterile) lhx4<tlv12/tlv12> ZDB-PUB-240713-24
- mettl3 (methyltransferase like 3): (ratio male organism) mettl3<ihb306/ihb306> (AB) ZDB-PUB-171204-45; (has fewer parts of type oocyte stage V) mettl3<ihb306/ihb306> (AB) ZDB-PUB-171204-45; (decreased female fertility) mettl3<ihb306/ihb306> (AB) ZDB-PUB-171204-45; 7 more
- mlh1 (mutL homolog 1, colon cancer, nonpolyposis type 2 (E. coli)): (aneuploid) mlh1<hu1919/hu1919> (AB/TL) ZDB-PUB-070210-16; (lethal (sensu genetics)) mlh1<hu1919/hu1919> (AB/TL) ZDB-PUB-070210-16
- myrf (myelin regulatory factor): (gonad absence of anatomical entity) myrf<ue70/ue70> (TL) ZDB-PUB-210922-24
- nanos2 (nanos homolog 2): (phenotypic sex) nanos2<zf3088/zf3088> ZDB-PUB-190214-9; (female with DSD) nanos2<zf3088/zf3088> ZDB-PUB-190214-9; (female with DSD) nanos2<zf3087/zf3087> ZDB-PUB-190214-9; 1 more
- nedd8 (NEDD8 ubiquitin like modifier): (increased length) nedd8<ihb1227/ihb1227> ZDB-PUB-201002-170
- nobox (NOBOX oogenesis homeobox): (decreased ratio male organism) nobox<umo36/+> (AB) ZDB-PUB-220215-12; (absence of anatomical entity) nobox<umo36/umo36> (AB) ZDB-PUB-220215-12
- nos2b (nitric oxide synthase 2b, inducible): (optic tectum decreased thickness) nos2b<sou2/sou2> (AB) ZDB-PUB-201120-152
- nr1h3 (nuclear receptor subfamily 1, group H, member 3): (liver decreased amount) nr1h3<z101a/z101a> ZDB-PUB-170526-21; (intestine increased amount) nr1h3<z101a/z101a> ZDB-PUB-170526-21
- nr3c1 (nuclear receptor subfamily 3, group C, member 1 (glucocorticoid receptor)): (increased weight) nr3c1<ca401/ca401> ZDB-PUB-190403-12
- oxr1a (oxidation resistance 1a): (oocyte maturation disrupted) oxr1a<cq205/cq205> (AB) ZDB-PUB-201002-197; (decreased fertility) oxr1a<cq205/cq205> (AB) ZDB-PUB-201002-197
- palb2 (partner and localizer of BRCA2): (absent) palb2<hg62/hg62> ZDB-PUB-181213-8
- parn (poly(A)-specific ribonuclease (deadenylation nuclease)): (absence of anatomical entity) parn<zf4045/zf4045> (AB) ZDB-PUB-230621-39
- pitx2 (paired-like homeodomain 2): (absent) pitx2<sny3/sny3> (AB/TU) ZDB-PUB-160615-2
- pparg (peroxisome proliferator-activated receptor gamma): (intestine decreased amount) pparg<ecn6/ecn6> (AB) ZDB-PUB-220419-9; (liver decreased amount) pparg<ecn6/ecn6> (AB) ZDB-PUB-220419-9; (muscle decreased amount) pparg<ecn6/ecn6> (AB) ZDB-PUB-220419-9; 14 more
- prmt5 (protein arginine methyltransferase 5): (absent) prmt5<ihb1994/ihb1994> (AB) ZDB-PUB-190920-3; (ratio male organism) prmt5<ihb1994/ihb1994> (AB) ZDB-PUB-190920-3
- psen1 (presenilin 1): (brain decreased amount) psen1<uaa9/+> ZDB-PUB-190507-33; (brain increased amount) psen1<uaa9/+> ZDB-PUB-190507-33
- rad51 (RAD51 recombinase): (absent) rad51<kh54/kh54> ZDB-PUB-210815-5; (absent) rad51<kh55/kh55> ZDB-PUB-210815-5
- rad51c (RAD51 paralog C): (decreased amount) rad51c<hg65/hg65> ZDB-PUB-181213-8; (decreased amount) rad51c<hg64/hg64> ZDB-PUB-181213-8
- rest (RE1-silencing transcription factor): (increased female fertility) rest<sbu29/sbu29> ZDB-PUB-150226-7
- rspo3 (R-spondin 3): (adipose tissue increased amount) rspo3<sa14295/sa14295> ZDB-PUB-200606-6; (lipid droplet increased size) rspo3<sa14295/sa14295> ZDB-PUB-200606-6; (increased size) rspo3<sa14295/sa14295> ZDB-PUB-200606-6
- rtel1 (regulator of telomere elongation helicase 1): (absent) rtel1<kh42/kh42> ZDB-PUB-210815-5
- scxa (scleraxis bHLH transcription factor a): (decreased weight) scxa<kg170/kg170> (AB) ZDB-PUB-190518-9
- slc39a11 (solute carrier family 39, member 11): (viability) slc39a11<zju41/zju41> ZDB-PUB-240808-10; (skeletal muscle increased distribution) slc39a11<zju41/zju41> ZDB-PUB-240808-10; (skeletal muscle cell increased amount) slc39a11<zju41/zju41> ZDB-PUB-240808-10; 2 more
- slx4 (SLX4 structure-specific endonuclease subunit homolog (S. cerevisiae)): (absent) slx4<hg67/hg67> ZDB-PUB-181213-8; (absent) slx4<hg66/hg66> ZDB-PUB-181213-8
- socs1a (suppressor of cytokine signaling 1a): (has extra parts of type liver lipid droplet) socs1a<ihb29/ihb29> (AB) ZDB-PUB-150312-1; (has extra parts of type liver lipid droplet) socs1a<ihb33/ihb33> (AB) ZDB-PUB-150312-1
- sox3 (SRY-box transcription factor 3): (decreased fecundity) sox3<whu102/whu102> ZDB-PUB-181228-6; (decreased fecundity) sox3<whu101/whu101> ZDB-PUB-181228-6
- star (steroidogenic acute regulatory protein): (decreased fecundity) star<ihb350/ihb350> ZDB-PUB-190724-5
- stat5a (signal transducer and activator of transcription 5a): (decreased weight) stat5a<mdu022/mdu022> ZDB-PUB-230331-45; (decreased length) stat5a<mdu022/mdu022> ZDB-PUB-230331-45; (lipid increased amount) stat5a<mdu022/mdu022> ZDB-PUB-230331-45; 11 more
- sycp2 (synaptonemal complex protein 2): (absent) sycp2<zf3287/zf3287> ZDB-PUB-200225-42
- tac3a (tachykinin precursor 3a): (brain decreased amount) tac3a<zf3619/zf3619> ZDB-PUB-210629-42; (brain increased amount) tac3a<zf3619/zf3619> ZDB-PUB-210629-42
- tac3b (tachykinin precursor 3b): (brain increased amount) tac3b<zf3620/zf3620> ZDB-PUB-210629-42; (brain decreased amount) tac3b<zf3620/zf3620> ZDB-PUB-210629-42
- tert (telomerase reverse transcriptase): (decreased fertility) tert<hu3430/hu3430> (AB) ZDB-PUB-130201-19
- tesmin (testis expressed metallothionein like protein): (increased length) tesmin<zf3606/zf3606> (AB) ZDB-PUB-220317-5; (increased weight) tesmin<zf3606/zf3606> (AB) ZDB-PUB-220317-5
- tmem67 (transmembrane protein 67): (female sterile) tmem67<uab14/uab14> (AB) ZDB-PUB-221220-6
- tnnt2a (troponin T type 2a (cardiac)): (oocyte development decreased process quality) tnnt2a<hu11320/+> (TL) ZDB-PUB-210501-31
- tp53 (tumor protein p53): (increased amount) tp53<umo16/umo16> ZDB-PUB-180906-10
- tshba (thyroid stimulating hormone subunit beta a): (vent decreased size) tshba<ihb570/ihb570> (AB) ZDB-PUB-210828-23
- ttn.2 (titin, tandem duplicate 2): (heart contraction decreased process quality) ttn.2<vcc14/+> ZDB-PUB-181026-11; (atrium increased area) ttn.2<vcc14/+> ZDB-PUB-181026-11; (decreased weight) ttn.2<vcc14/+> ZDB-PUB-181026-11
- ube2t (ubiquitin-conjugating enzyme E2T (putative)): (absent) ube2t<hg70/hg70> ZDB-PUB-181213-8
- urp2 (urotensin II-related peptide): (vertebral column bent) urp2<mhn4/mhn4> ZDB-PUB-230204-19
- uts2r3 (urotensin-2 receptor 3): (skeletal system development decreased process quality) uts2r3<b1436/b1436> (AB) ZDB-PUB-221202-6; (vertebral column curved) uts2r3<b1436/b1436> (AB) ZDB-PUB-221202-6; (vertebral column bent) uts2r3<mhn5/mhn5> ZDB-PUB-230204-19
- valopa (vertebrate ancient long opsin a): (decreased female fertility) RW + CRISPR2-valopa + CRISPR3-valopa ZDB-PUB-161030-7
- valopb (vertebrate ancient long opsin b): (decreased female fertility) RW + CRISPR1-valopb + CRISPR2-valopb ZDB-PUB-161030-7
- vip (vasoactive intestinal peptide): (rostral parvocellular preoptic nucleus absent) vip<zf3996/zf3996> (TU) ZDB-PUB-220104-20; (proximal pars anterior absent) vip<zf3996/zf3996> (TU) ZDB-PUB-220104-20; (postcommissural nucleus of ventral telencephalon absent) vip<zf3996/zf3996> (TU) ZDB-PUB-220104-20
- vps51 (VPS51 subunit of GARP complex): (trunk increased size) vps51<p9emcf/+> ZDB-PUB-100910-33
- vrk2 (VRK serine/threonine kinase 2): (dendrite increased amount) vrk2<oi4/oi4> ZDB-PUB-220202-13; (social behavior increased process quality) vrk2<oi4/oi4> ZDB-PUB-220202-13; (gamma-aminobutyric acid decreased amount) vrk2<oi4/oi4> ZDB-PUB-220202-13; 1 more
- vtg1 (vitellogenin 1): (liver absent) vtg1<inr101/inr101> (TU) ZDB-PUB-190807-7; (unfertilized egg absent) vtg1<inr101/inr101> (TU) ZDB-PUB-190807-7; (liver decreased amount) vtg1<inr101/+> (TU) ZDB-PUB-190807-7; 3 more
- vtg2 (vitellogenin 2): (liver increased amount) vtg2<inr103/+> ZDB-PUB-231102-9; (liver decreased amount) vtg2<inr103/+> ZDB-PUB-231102-9
- vtg3 (vitellogenin 3, phosvitinless): (liver absent) vtg3<inr102/inr102> (TU) ZDB-PUB-190807-7; (unfertilized egg absent) vtg3<inr102/inr102> (TU) ZDB-PUB-190807-7; (liver increased amount) vtg3<inr102/+> (TU) ZDB-PUB-190807-7; 3 more
- wwtr1 (WW domain containing transcription regulator 1): (female sterile) wwtr1<fu55/fu55> ZDB-PUB-181018-2
- ythdc2 (YTH domain containing 2): (viability) ythdc2<ug801/ug801> ZDB-PUB-220320-9
- zar1 (zygote arrest 1): (absent) zar1<gd5/gd5> (TU) ZDB-PUB-161204-2; (absent) zar1<gd6/gd6> (TU) ZDB-PUB-161204-2
- zmiz1a (zinc finger, MIZ-type containing 1a): (decreased female fertility) zmiz1a<una4/una4> ZDB-PUB-210829-11; (decreased female fertility) zmiz1a<una3/+>; zmiz1a<una4/+> ZDB-PUB-210829-11

Further genes annotated to more specific terms (57):
agrp, bmpr2a, bmpr2b, bnc2, buc, cdt1, cyp11a1.2, dchs1b, epg5, foxl2a, foxl2b, gnav1, grip2a, hbs1l, hwa, linc.sox4a, lrif1, macf1a, nanog, nanos3, nemp1, nemp2, npm2a, npm2b, nr5a1a,
paqr5a, paqr7a, pax2a, pex2, pgr, pgrmc1, pgrmc2, polg, rag2, rbm46, shank2b, si:ch211-213d14.3, sinhcaf, slbp2, smchd1, sphk2, spo11, spx, tdrd12, tdrd6a, tfam, unm_t30313, unm_t30370, unm_t30372, unm_t31296,
unm_t31368, unm_t31370, unm_t31449, unm_t31530, unm_t31532, ybx1, zfyve26
